Nucleoside diphosphate kinase-like domain
Homo sapiens, Enrichr library InterPro Domains 2019

Set type: genes whose proteins contain a domain or belong to a family
Resource: https://www.ebi.ac.uk/interpro/

Genes (10):
- NME5 (NME/NM23 family member 5)
- NME9 (NME/NM23 family member 9)
- NME2P1 (NME2 pseudogene 1)
- NME6 (NME/NM23 nucleoside diphosphate kinase 6)
- NME1 (NME/NM23 nucleoside diphosphate kinase 1)
- NME8 (NME/NM23 family member 8)
- NME4 (NME/NM23 nucleoside diphosphate kinase 4)
- NME2 (NME/NM23 nucleoside diphosphate kinase 2)
- NME3 (NME/NM23 nucleoside diphosphate kinase 3)
- NME7 (NME/NM23 family member 7)
